RFK
Homo sapiens, miEAA, miRTarBase mature

microRNAs (64):
hsa-miR-186-5p hsa-miR-503-5p hsa-miR-520g-3p hsa-miR-302b-3p hsa-miR-6131 hsa-miR-1234-3p hsa-miR-4534 hsa-miR-520c-3p hsa-miR-20a-5p hsa-miR-3976 hsa-miR-1179 hsa-miR-520e-3p hsa-miR-520b-3p hsa-miR-15b-5p hsa-miR-106a-5p hsa-miR-374b-3p hsa-miR-1324 hsa-miR-6506-5p hsa-miR-519d-3p hsa-miR-4524b-5p hsa-miR-373-3p hsa-miR-372-3p hsa-miR-93-5p hsa-miR-15a-5p hsa-miR-302a-3p
hsa-miR-497-5p hsa-miR-4423-5p hsa-miR-4731-5p hsa-miR-5089-5p hsa-miR-6514-5p hsa-miR-302d-3p hsa-miR-7107-5p hsa-miR-195-5p hsa-miR-16-5p hsa-miR-526b-3p hsa-miR-5688 hsa-miR-4781-3p hsa-miR-6778-3p hsa-miR-424-5p hsa-miR-8082 hsa-miR-20b-5p hsa-miR-17-5p hsa-miR-619-5p hsa-miR-103a-3p hsa-miR-4309 hsa-miR-520h hsa-miR-520d-3p hsa-miR-6501-5p hsa-miR-5589-5p hsa-miR-1289
hsa-miR-150-5p hsa-miR-302e hsa-miR-302c-3p hsa-miR-3663-5p hsa-miR-4524a-5p hsa-miR-4294 hsa-miR-520a-3p hsa-miR-3198 hsa-miR-186-3p hsa-miR-744-3p hsa-miR-646 hsa-miR-106b-5p hsa-miR-6838-5p hsa-miR-495-3p
